DREB1A binding targets
Arabidopsis thaliana, Plant Cistrome DAP-seq (O'Malley et al. 2016)

Family: AP2EREBP
Product: dehydration response element B1A
GEO sample: GSM1925059
Assay: DAP-seq on native, methylated leaf genomic DNA
Peaks: 4987
Target rule: peak summit from 1,000 bp upstream to 200 bp downstream of the gene start

Genes with a peak near their start (1944):
4CL8, A/N-InvA, AAE12, AAO3, ABCB1, ABCB9, ABCG12, ABCG32, ABCG34, ABCG5, ABCI19, ABCI21, ABF1, ABO5, ABR1, ACA4, ACBP4, ACBP5, ACD1-LIKE, ACHT3, ACR7, ACS4, ACS5, ACS8, ACT8,
ADK, ADS2, ADT1, AFH1, AFP2, AGF1, AGL14, AGL15, AGL23, AGL58, AGL67, AGL98, AGP18, AHP5, AIRP1, AIRP2, AKR4C10, AKRP, ALC, ALF4, ALG12, ALMT9, AMK2, AMR1, AMSH1,
AMT1;3, AMY3, AN, AP4.3A, APC1, APEM9, APG8A, APG8H, APK4, APRL4, ARA-2, ARC6, ARCK1, ARF16, ARI8, ARSK1, ASA2, AT1G01210, AT1G01350, AT1G01471, AT1G02070, AT1G02330, AT1G03350, AT1G03700, AT1G04200,
AT1G04430, AT1G04560, AT1G04625, AT1G04670, AT1G04684, AT1G04910, AT1G04945, AT1G05030, AT1G05140, AT1G05380, AT1G05562, AT1G05860, AT1G06000, AT1G06010, AT1G06070, AT1G06720, AT1G06730, AT1G06923, AT1G07840, AT1G07870, AT1G07901, AT1G08270, AT1G08280, AT1G08530, AT1G08890,
AT1G09483, AT1G10090, AT1G10410, AT1G10585, AT1G10747, AT1G10770, AT1G10865, AT1G11125, AT1G11380, AT1G11390, AT1G11550, AT1G11560, AT1G11655, AT1G11765, AT1G11770, AT1G11785, AT1G11850, AT1G11930, AT1G12440, AT1G12470, AT1G12990, AT1G13350, AT1G13370, AT1G13820, AT1G13930,
AT1G14590, AT1G14670, AT1G14680, AT1G15590, AT1G15825, AT1G15830, AT1G16800, AT1G16840, AT1G16850, AT1G16858, AT1G16860, AT1G17350, AT1G17545, AT1G17830, AT1G17940, AT1G18382, AT1G18415, AT1G18430, AT1G18440, AT1G18460, AT1G18486, AT1G18490, AT1G19290, AT1G19400, AT1G19500,
AT1G19530, AT1G19960, AT1G20070, AT1G20132, AT1G20490, AT1G20530, AT1G21010, AT1G21790, AT1G22065, AT1G22270, AT1G23074, AT1G23300, AT1G23610, AT1G24320, AT1G24600, AT1G24620, AT1G25320, AT1G25400, AT1G25682, AT1G26235, AT1G26270, AT1G26640, AT1G26650, AT1G27100, AT1G27200,
AT1G27710, AT1G27990, AT1G28500, AT1G28530, AT1G28540, AT1G28660, AT1G28680, AT1G29041, AT1G29270, AT1G29470, AT1G29530, AT1G29540, AT1G29720, AT1G29760, AT1G30740, AT1G31150, AT1G31240, AT1G32172, AT1G32290, AT1G32860, AT1G32928, AT1G33170, AT1G33265, AT1G33440, AT1G34220,
AT1G34580, AT1G35430, AT1G36150, AT1G44542, AT1G45160, AT1G45165, AT1G45234, AT1G47530, AT1G49280, AT1G49390, AT1G49475, AT1G49650, AT1G50270, AT1G50290, AT1G50450, AT1G50910, AT1G50920, AT1G50954, AT1G51090, AT1G51270, AT1G51370, AT1G51380, AT1G51410, AT1G51840, AT1G52100,
AT1G52270, AT1G53010, AT1G53060, AT1G53200, AT1G53210, AT1G53340, AT1G53400, AT1G53633, AT1G53935, AT1G54290, AT1G54300, AT1G54410, AT1G54420, AT1G54520, AT1G54575, AT1G54670, AT1G55152, AT1G55160, AT1G55365, AT1G55546, AT1G55590, AT1G55625, AT1G56270, AT1G57610, AT1G57613,
AT1G58037, AT1G58170, AT1G58220, AT1G58225, AT1G58235, AT1G59660, AT1G59833, AT1G60380, AT1G60525, AT1G61575, AT1G61590, AT1G61620, AT1G61750, AT1G61930, AT1G62301, AT1G62730, AT1G63230, AT1G63310, AT1G63340, AT1G63810, AT1G63820, AT1G63830, AT1G64490, AT1G64760, AT1G64820,
AT1G64890, AT1G65070, AT1G65080, AT1G65342, AT1G66235, AT1G66360, AT1G66480, AT1G66553, AT1G66870, AT1G67310, AT1G67360, AT1G67365, AT1G67620, AT1G67950, AT1G68270, AT1G68500, AT1G68568, AT1G68570, AT1G68770, AT1G68940, AT1G69080, AT1G70150, AT1G70400, AT1G70640, AT1G70650,
AT1G71410, AT1G71500, AT1G71730, AT1G71740, AT1G71760, AT1G71828, AT1G71850, AT1G71950, AT1G72070, AT1G72160, AT1G72170, AT1G72210, AT1G72240, AT1G73020, AT1G73180, AT1G73875, AT1G73920, AT1G74350, AT1G74370, AT1G75860, AT1G75870, AT1G76065, AT1G76185, AT1G76270, AT1G76590,
AT1G76700, AT1G76920, AT1G77600, AT1G77680, AT1G77830, AT1G77840, AT1G77880, AT1G77940, AT1G78010, AT1G78070, AT1G78230, AT1G78280, AT1G78480, AT1G78620, AT1G78760, AT1G79030, AT1G79160, AT1G79170, AT1G79290, AT1G79300, AT1G79660, AT1G80060, AT1G80130, AT1G80133, AT1G80380,
AT2G01008, AT2G01021, AT2G01023, AT2G01060, AT2G01070, AT2G01680, AT2G01720, AT2G01990, AT2G02061, AT2G03230, AT2G03310, AT2G03330, AT2G03490, AT2G04090, AT2G04100, AT2G04280, AT2G04495, AT2G05260, AT2G05580, AT2G05812, AT2G05995, AT2G11462, AT2G13440, AT2G13660, AT2G13960,
AT2G14255, AT2G14846, AT2G15320, AT2G16360, AT2G16660, AT2G16750, AT2G16800, AT2G16810, AT2G16990, AT2G17280, AT2G17845, AT2G19000, AT2G20110, AT2G20495, AT2G20635, AT2G20830, AT2G20835, AT2G21130, AT2G21180, AT2G21187, AT2G21420, AT2G21690, AT2G21700, AT2G22088, AT2G22180,
AT2G22280, AT2G22340, AT2G22590, AT2G22900, AT2G23118, AT2G23120, AT2G23348, AT2G23840, AT2G24410, AT2G24420, AT2G24560, AT2G24615, AT2G25130, AT2G25185, AT2G25697, AT2G25735, AT2G25737, AT2G25950, AT2G25964, AT2G26090, AT2G26692, AT2G26720, AT2G27310, AT2G27430, AT2G27500,
AT2G27630, AT2G27790, AT2G27830, AT2G28150, AT2G28720, AT2G29520, AT2G29620, AT2G31010, AT2G31850, AT2G31940, AT2G31990, AT2G32090, AT2G32820, AT2G33260, AT2G33520, AT2G33655, AT2G33847, AT2G34370, AT2G34380, AT2G34530, AT2G34590, AT2G34910, AT2G34970, AT2G35080, AT2G35450,
AT2G35460, AT2G35540, AT2G35580, AT2G35585, AT2G35970, AT2G36130, AT2G36320, AT2G36570, AT2G36600, AT2G36895, AT2G37200, AT2G37240, AT2G37310, AT2G37320, AT2G37370, AT2G37580, AT2G37585, AT2G37780, AT2G37810, AT2G37820, AT2G37980, AT2G38152, AT2G38430, AT2G38480, AT2G38730,
AT2G38870, AT2G39240, AT2G39540, AT2G39620, AT2G39650, AT2G39710, AT2G39805, AT2G40116, AT2G40200, AT2G40233, AT2G40400, AT2G40460, AT2G40860, AT2G41120, AT2G41130, AT2G41178, AT2G41231, AT2G41440, AT2G41550, AT2G41600, AT2G41610, AT2G41870, AT2G41890, AT2G42150, AT2G42170,
AT2G42270, AT2G42310, AT2G42320, AT2G42425, AT2G42450, AT2G42520, AT2G42550, AT2G42955, AT2G43140, AT2G43150, AT2G43235, AT2G43440, AT2G43445, AT2G43580, AT2G43590, AT2G43620, AT2G43630, AT2G43930, AT2G44175, AT2G44630, AT2G44640, AT2G44660, AT2G44800, AT2G44940, AT2G45161,
AT2G45670, AT2G45700, AT2G45710, AT2G45730, AT2G45910, AT2G45990, AT2G46120, AT2G46170, AT2G46520, AT2G46535, AT2G46915, AT2G47680, AT2G47690, AT2G47710, AT2G47720, AT2G47830, AT2G47844, AT2G47850, AT2G47890, AT2G47960, AT3G01210, AT3G01325, AT3G01450, AT3G01490, AT3G01520,
AT3G01930, AT3G01950, AT3G02250, AT3G02290, AT3G02640, AT3G02645, AT3G02740, AT3G02750, AT3G02900, AT3G03070, AT3G03290, AT3G03320, AT3G03580, AT3G03847, AT3G03852, AT3G03870, AT3G03890, AT3G03990, AT3G04040, AT3G04270, AT3G04890, AT3G05000, AT3G05510, AT3G05670, AT3G05905,
AT3G05940, AT3G05980, AT3G06170, AT3G06545, AT3G06640, AT3G06778, AT3G06895, AT3G07090, AT3G07850, AT3G07860, AT3G07870, AT3G07910, AT3G09030, AT3G09310, AT3G09440, AT3G09505, AT3G09540, AT3G09550, AT3G09585, AT3G09630, AT3G09750, AT3G09860, AT3G09980, AT3G10439, AT3G10440,
AT3G10526, AT3G10810, AT3G11405, AT3G11530, AT3G11591, AT3G11773, AT3G11890, AT3G11950, AT3G11960, AT3G12345, AT3G12350, AT3G12502, AT3G13310, AT3G13350, AT3G13500, AT3G13686, AT3G13840, AT3G13910, AT3G14220, AT3G14390, AT3G14430, AT3G14431, AT3G14560, AT3G14820, AT3G14870,
AT3G14890, AT3G15180, AT3G15240, AT3G15480, AT3G15520, AT3G15548, AT3G15585, AT3G15710, AT3G16710, AT3G16780, AT3G16850, AT3G17080, AT3G17130, AT3G17140, AT3G17150, AT3G17400, AT3G17430, AT3G17640, AT3G17675, AT3G17712, AT3G17720, AT3G17920, AT3G18250, AT3G18282, AT3G18310,
AT3G18362, AT3G18870, AT3G18880, AT3G19200, AT3G19340, AT3G19470, AT3G19500, AT3G19520, AT3G19630, AT3G19680, AT3G19920, AT3G19990, AT3G20150, AT3G20390, AT3G20710, AT3G20720, AT3G21371, AT3G21380, AT3G21900, AT3G21945, AT3G21950, AT3G22070, AT3G22415, AT3G22510, AT3G22850,
AT3G23420, AT3G24150, AT3G24190, AT3G24518, AT3G24530, AT3G24710, AT3G24840, AT3G24860, AT3G25060, AT3G25210, AT3G25577, AT3G25580, AT3G25727, AT3G25805, AT3G25990, AT3G26080, AT3G26130, AT3G26470, AT3G26590, AT3G26700, AT3G26782, AT3G26930, AT3G26950, AT3G27025, AT3G27110,
AT3G27220, AT3G27230, AT3G28155, AT3G28223, AT3G28230, AT3G28330, AT3G28700, AT3G28980, AT3G29630, AT3G30460, AT3G30841, AT3G32896, AT3G32905, AT3G41761, AT3G42148, AT3G42150, AT3G42180, AT3G43230, AT3G43580, AT3G44091, AT3G44798, AT3G44800, AT3G44840, AT3G44950, AT3G44970,
AT3G45245, AT3G45770, AT3G45965, AT3G46570, AT3G46630, AT3G47200, AT3G47800, AT3G48120, AT3G48460, AT3G48550, AT3G48940, AT3G49230, AT3G49645, AT3G49830, AT3G49925, AT3G50280, AT3G50340, AT3G50380, AT3G50650, AT3G50651, AT3G50682, AT3G50751, AT3G50845, AT3G50850, AT3G50860,
AT3G50925, AT3G51090, AT3G51180, AT3G51500, AT3G51510, AT3G51660, AT3G51750, AT3G52470, AT3G52830, AT3G53400, AT3G53402, AT3G53600, AT3G53820, AT3G53990, AT3G54360, AT3G54363, AT3G54366, AT3G54802, AT3G55290, AT3G55350, AT3G55570, AT3G55573, AT3G55680, AT3G55760, AT3G55930,
AT3G55940, AT3G56470, AT3G57020, AT3G57157, AT3G57340, AT3G57450, AT3G57540, AT3G57570, AT3G58180, AT3G58795, AT3G58820, AT3G59052, AT3G60290, AT3G60710, AT3G60730, AT3G60897, AT3G60972, AT3G61010, AT3G61200, AT3G61260, AT3G61420, AT3G61540, AT3G61870, AT3G62000, AT3G62200,
AT3G62620, AT3G63340, AT3G63360, AT4G00467, AT4G00585, AT4G00590, AT4G01000, AT4G01140, AT4G01270, AT4G01400, AT4G01410, AT4G01640, AT4G01700, AT4G01985, AT4G02420, AT4G03120, AT4G03610, AT4G04340, AT4G08455, AT4G08555, AT4G08867, AT4G09150, AT4G09530, AT4G09560, AT4G09649,
AT4G10030, AT4G10130, AT4G10140, AT4G10270, AT4G10740, AT4G11040, AT4G11745, AT4G11845, AT4G11876, AT4G12000, AT4G12005, AT4G12290, AT4G12650, AT4G12890, AT4G13070, AT4G13110, AT4G13130, AT4G13220, AT4G13400, AT4G13990, AT4G14000, AT4G14090, AT4G14096, AT4G14100, AT4G14290,
AT4G14300, AT4G14530, AT4G14840, AT4G15450, AT4G15680, AT4G15690, AT4G16140, AT4G16450, AT4G16490, AT4G16500, AT4G16510, AT4G17140, AT4G17180, AT4G17260, AT4G17453, AT4G17540, AT4G17560, AT4G17718, AT4G18030, AT4G18060, AT4G18070, AT4G18680, AT4G18975, AT4G19380, AT4G19670,
AT4G19720, AT4G20190, AT4G20210, AT4G20220, AT4G20840, AT4G21570, AT4G21890, AT4G21902, AT4G21920, AT4G21926, AT4G21930, AT4G22160, AT4G22165, AT4G22265, AT4G22380, AT4G22610, AT4G23030, AT4G23271, AT4G23420, AT4G23520, AT4G23760, AT4G23950, AT4G24160, AT4G24170, AT4G24805,
AT4G25660, AT4G25930, AT4G26540, AT4G26860, AT4G26940, AT4G27530, AT4G27560, AT4G27585, AT4G27590, AT4G27720, AT4G27840, AT4G28150, AT4G28160, AT4G28200, AT4G28460, AT4G28703, AT4G29070, AT4G29690, AT4G30460, AT4G30650, AT4G30780, AT4G30830, AT4G31136, AT4G31140, AT4G31460,
AT4G31470, AT4G31480, AT4G31760, AT4G31830, AT4G32190, AT4G32272, AT4G32530, AT4G32800, AT4G33060, AT4G33070, AT4G33355, AT4G33905, AT4G33980, AT4G34300, AT4G34480, AT4G34540, AT4G34760, AT4G36010, AT4G36052, AT4G36500, AT4G36510, AT4G36580, AT4G36640, AT4G36660, AT4G37820,
AT4G38140, AT4G38260, AT4G38401, AT4G38405, AT4G38410, AT4G38760, AT4G38810, AT4G39170, AT4G39550, AT4G39570, AT4G39838, AT5G01170, AT5G01280, AT5G01290, AT5G01595, AT5G01670, AT5G01790, AT5G01881, AT5G01970, AT5G02021, AT5G02450, AT5G02540, AT5G02615, AT5G03030, AT5G03100,
AT5G03660, AT5G04160, AT5G04170, AT5G04250, AT5G05180, AT5G05190, AT5G05330, AT5G05430, AT5G05435, AT5G06440, AT5G06700, AT5G06750, AT5G06755, AT5G06865, AT5G07322, AT5G07760, AT5G07960, AT5G07970, AT5G08390, AT5G09850, AT5G10130, AT5G10400, AT5G10410, AT5G10700, AT5G10710,
AT5G10820, AT5G10900, AT5G10910, AT5G11225, AT5G11230, AT5G11325, AT5G11416, AT5G11570, AT5G11580, AT5G11770, AT5G11810, AT5G11850, AT5G11900, AT5G13030, AT5G13070, AT5G13200, AT5G13310, AT5G14080, AT5G14210, AT5G14440, AT5G14450, AT5G14580, AT5G14680, AT5G15581, AT5G15660,
AT5G15740, AT5G16010, AT5G16100, AT5G16160, AT5G16280, AT5G17360, AT5G17460, AT5G17500, AT5G17570, AT5G17795, AT5G17830, AT5G17840, AT5G17847, AT5G18260, AT5G18525, AT5G18540, AT5G18630, AT5G18700, AT5G18710, AT5G18850, AT5G18970, AT5G19025, AT5G19030, AT5G19070, AT5G19100,
AT5G19840, AT5G19950, AT5G19960, AT5G20160, AT5G20225, AT5G20580, AT5G20790, AT5G21020, AT5G22070, AT5G22100, AT5G22320, AT5G22540, AT5G22545, AT5G22840, AT5G23350, AT5G23520, AT5G23900, AT5G23903, AT5G23920, AT5G23950, AT5G24340, AT5G24580, AT5G24760, AT5G25360, AT5G25470,
AT5G25530, AT5G25960, AT5G26110, AT5G26790, AT5G26912, AT5G27370, AT5G27460, AT5G27470, AT5G27510, AT5G33330, AT5G37170, AT5G37480, AT5G37750, AT5G38155, AT5G38720, AT5G38730, AT5G39090, AT5G39230, AT5G39365, AT5G39370, AT5G39410, AT5G39940, AT5G40310, AT5G40540, AT5G41265,
AT5G41280, AT5G41470, AT5G41590, AT5G42060, AT5G42210, AT5G42570, AT5G42860, AT5G43020, AT5G43950, AT5G44320, AT5G44330, AT5G44530, AT5G44565, AT5G44680, AT5G44720, AT5G44850, AT5G44900, AT5G44980, AT5G45230, AT5G45360, AT5G45410, AT5G45730, AT5G45910, AT5G45920, AT5G46600,
AT5G46874, AT5G47229, AT5G47290, AT5G47300, AT5G47360, AT5G47380, AT5G47660, AT5G47690, AT5G48020, AT5G49110, AT5G49138, AT5G49435, AT5G49530, AT5G49555, AT5G49610, AT5G49800, AT5G49900, AT5G49920, AT5G50040, AT5G51130, AT5G51180, AT5G51490, AT5G51900, AT5G52390, AT5G52410,
AT5G52660, AT5G53050, AT5G53260, AT5G53270, AT5G54067, AT5G54300, AT5G54531, AT5G54720, AT5G54850, AT5G54855, AT5G54970, AT5G55330, AT5G55505, AT5G55508, AT5G55580, AT5G55780, AT5G55855, AT5G55893, AT5G56140, AT5G56160, AT5G56570, AT5G57300, AT5G57310, AT5G57510, AT5G57720,
AT5G57887, AT5G58005, AT5G58020, AT5G58480, AT5G58490, AT5G58610, AT5G59080, AT5G59240, AT5G59305, AT5G59480, AT5G59760, AT5G59945, AT5G60990, AT5G61050, AT5G61140, AT5G61412, AT5G61495, AT5G61510, AT5G61710, AT5G61890, AT5G61940, AT5G62130, AT5G62290, AT5G62350, AT5G62660,
AT5G63100, AT5G63130, AT5G63170, AT5G63690, AT5G63930, AT5G64090, AT5G64160, AT5G64480, AT5G65880, AT5G65960, AT5G66060, AT5G66150, AT5G66710, AT5G66810, AT5G66840, AT5G67020, AT5G67170, AT5G67510, ATAF2, ATCHR12, ATCSA-1, ATECP31, ATG18C, ATGLR1.2, ATGP4,
ATGRIP, ATHXK4, ATI1, AtIPCS3, ATK2, ATMAP4K ALPHA1, ATTPPA, ATXR6, AUF2, AUG4, AXS2, BARD1, BBX21, BEH3, BETA-VPE, BGAL3, BGLU10, BGLU19, BGLU25, BGLU3, BGLU7, BGLU9, bHLH093, BHLH92, BIL4,
BNS, BPM1, BS14A, BSK10, BSK7, BSK9, BT3, BTI3, BUBR1, bZIP16, BZO2H1, CAK4, CAM5, CAND1, Cand2, CASP1, CAT5, CB5-A, CCP2, CCT2, CDT1, CEL5, CER7, CESA1, CESA5,
CEV1, CGR3, ChiC, CHR1, CHR5, CHX18, CIB1, CINV1, CIPK2, CKL13, CKS, CLE13, CLE14, CLE43, CLPC1, CNGC10, CNX2, COB, COL4, COL5, COQ3, COR15A, COR15B, COR413-PM1, COR413IM1,
COR47, COX17, cpHsc70-2, CPK15, CPK25, CPK4, Cpn60alpha2, Cpn60beta4, CPR1, CPSF73-II, cPT5, CRF2, CRF3, CRF4, CRF7, CRSH, CRY2, CS26, CSI1, CSY3, CTF18, CUC1, CXE12, CXIP1, cycp3;1,
CYP707A4, CYP71A19, CYP71B10, CYP72A7, CYP76C2, CYP76C6, CYP77B1, CYP81D5, CYP81F2, CYP83A1, CYP96A3, CYP96A5, CYS1, CYSA, CYSB, DEAR2, DEAR3, DEP, DGD1, DGK7, DGS1, DI21, DPA4, DPBF2, DPMS2,
DRH1, DRT102, E13L3, EBS3, EDA11, EDA3, EDA30, EHD2, eIFiso4G1, ELI3-2, ELO3, EMB1006, emb1187, emb1473, EMB1687, emb1692, EMB1923, EMB2219, emb2394, EMB2423, emb2444, EMB2730, emb2742, EML3, ENODL1,
ENODL14, ENODL19, ENODL2, EPS1, ER, ERD1, ERD10, ERD14, ERD3, ERD7, ERF38, ERF5, ETP1, EXLA2, EXLA3, EXO70D1, EXPB1, EXPB3, EYE, FAD6, FBA8, FBP7, FBW2, FIP1, FIP2,
FLA16, FP6, FPF1, FRS10, FRS6, FRUCT5, FT1, FU, FUT8, G3Pp4, G6PD5, GAE6, GALS1, GATA11, GATA12, GATA6, GATA7, GAUT10, GAUT15, GAUT6, GB2, GC2, GCL1, GDPD4, GDU6,
GG1, GH3.1, GH9A1, GH9B1, GH9B18, GH9B8, GIK, GILP, GIP1, GLC, GlcNAc1pUT1, GLR3.4, GLX1, GLX2-1, GLX2-5, GLY3, GolS1, GolS3, GOS12, GPDHC1, GPP1, GR1, GRF1, GRP9, GSA1,
GSTF11, GSTU6, GT18, GTB1, GTE6, GTE7, GTR1, GulLO1, H2AXA, HAC5, HAG1, HAL3A, HAT14, HB-3, HBT, HDA9, HGPT, HHP1, HIPP20, HKL3, HMT3, HOL2, Hop2, HOS1, HP6,
HPR3, HSFA3, HTA12, HVA22A, HVA22C, HVA22D, HVA22E, IAA28, IAA5, IDD5, IGMT3, ILP1, IP5PII, IQD23, IRT2, JAX1, JAZ3, KDTA, KEA1, KIN1, KIN2, KNATM, KOM, KT2/3, LARP6a,
LAS, LBA1, LBD9, LCAT3, LCR63, LCR72, LCR75, LCR9, LDL1, LEA14, LEA4-5, LGT9, LHCA1, Lhca6, LHCB6, LNO1, LOI1, LON2, LOX5, LRL3, LRS1, LSF1, LSH2, LST8-1, LTI30,
LTI78, LTO1, LTP12, MAGO, MAMI, MAN1, MAP70-2, MAPKKK14, MAPKKK18, MAPKKK7, MCM2, MCT2, MED32, MEE27, MEE48, MEE5, MEF20, MES10, MGD1, MGD2, MGT4, MGT7, MIR158b, MIR165b, MIR166d,
MIR168b, MIR169f, MIR169h, MIR398a, MIR777, MIR824, MIR835, MIR848, MIR868, MIS12, MLO5, MMH-1, MORF3, MPK20, MPK4, MRL7-L, MRLK, MRPL11, MSD1, MSS1, MST1, MTHFR1, MTHFR2, mtHsc70-1, MTM1,
MTO1, MTO3, MTR4, MUB5, MUR3, MYB112, MYB25, MYB3R-4, MYB3R-5, MYB5, MYB65, MYBC1, MYC2, NAC003, NAC005, NAC027, NAC048, NAC058, NAC069, NAD-ME2, NAP57, NAS2, NAS4, NCRK, NDF5,
NDL2, NEK1, NET1B, NF-YA10, NF-YB2, NF-YB3, NF-YC1, NFU4, NG1, NIC2, NIC3, NIG, NKS1, NLA, NP3, NPX1, NRAMP2, NRP1, NRT1.7, NRT2.7, NTL8, NTMC2T5.1, NTMC2T5.2, NTRA, NUDT2,
NUDX1, OBP1, OEP16-1, OFP4, OFP7, OLEO4, OPT4, OSM34, OVA5, OZS1, PAD2, PAG1, PAI2, PANK2, PAO3, PAP21, PAP22, PAP25, PAP9, PAPS3, PAR2, PBC1, PBC2, PCL1, PDC3,
PDCB1, PDE338, PDIL1-5, PDV1, PERK7, PES2, PEX1, PEX11D, PEX12, PFK2, PGGT-I, PGIP1, PGM2, PGPS2, PH1, PHOT2, PHT2;1, PI-4KBETA2, PIA1, PIF3, PIP1;4, PIRL8, PIS2, PK1, PK1B,
PLA-I{beta]2, PLAT2, PLDALPHA1, PLP3a, PLP3b, PMP, PNC2, PnsB2, PnsL2, POM1, PP2-A1, PP2-A13, PP2-A3, PP2-B15, PP2A-1, PP2C5, PP2CG1, PP7, PPC4, PRA1.B2, PRA1.E, PRA8, PRF4, PRF5, PRHA,
PRK5, PRORP3, ProT3, PRP4, PRP40C, PS1, PSB29, PSBO1, PTAC13, PTAC3, PTAC5, PTP1, PTR1, PUB17, PUB18, PUB45, PUP14, PUT5, PUX3, PYD4, PYL12, PYL13, PYL7, PYM, QUA1,
QUL1, RAB18, RAB1C, RABA1f, RABA3, RABG3c, RABH1d, RACK1C_AT, RAD23A, RAD23B, RAD4, RAD9, RALFL24, RAP2.1, RAP2.6, RAP2.9, RAS1, RAV1, RBL3, RCAR1, RCD1, RCI3, RD20, RDUF2, RECQ4A,
RECQL2, REP, RFC3, RGF2, RGF6, RGL3, RHA3A, RHA3B, RHON1, RHS12, RKP, RLK902, RLP32, RLP33, RMR1, RNS1, ROC3, ROC5, ROC7, ROF1, ROPGEF11, ROS3, RP2, RPE, RPL3P,
RPT4A, RTNLB13, RWA2, SAP7, SAT32, SAUR26, SAUR27, SAUR28, SAUR29, SCAMP2, SCAR2, SCL14, SCL28, scpl48, SCRL23, SEC15A, SERAT1;1, SERPIN1, SFGH, SHM4, SHN2, SHS1, SHY2, SIP1, SIS,
sks15, sks17, sks5, SKS6, SLD1, SLK1, SLP2, SMC3, SNOR95, SNRK2.1, SOL1, SOS2, SPA2, SPDS3, SPHK2, SPPL5, SPS2F, SPY, SQS2, SR34a, SRG1, SRO1, SRO3, SRPK4, SS1,
SSI2, STIPL1, STR16, STV1, STZ, SUMO3, SUN2, SUS2, SUVR4, SWEET10, SYP111, SYP21, SYP32, TAF12, TAF13, TAF2, TAF8, TAG1, TAPX, TAS1B, TAS3b, TBL16, TBL2, TBL23, TBL25,
TCP11, TCP17, TET14, TET3, TEX1, TFIIIA, TH9, THIC, THO5, Tic20-I, Tic20-II, TIM13, TLL1, TLP-3, TMT2, TMT3, TOM2A, TOM3, TOP3A, TOPP9, TOR, TPPI, TPR2, TPR3, TRANS11,
TRM10, TRM20, TRM21, TRM4, TRM5, TROL, TRP1, TRS120, TRX z, TRXF1, TRZ1, TSF, Tudor2, TXND9, U2AF35B, UBC1, UBC12, UBC13, UBC4, UBL5, UBP13, UBP1A, UBP25, UBP7, UCC3,
UCP3, UDG4, UGT78D3, UMAMIT16-psi, UMAMIT44, UNE9, UNG, UPL2, UTR1, UVI4, VDAC2, VDAC5, VEP1, VLN3, VPS20.1, VPS46.2, WAG2, WCRKC1, WIN1, WIP3, WIP4, WOX13, WRKY15, WRKY4, WRKY67,
WVD2, XIB, XIP1, XLG2, XTH13, XTH6, XTH8, XXT4, XXT5, Y14, YAB5, YLS9, YUC7, ZAT6, ZF14, ZIP3, ZIP5, ZWI, ZYP1a
